Organism: Homo sapiens
Source: Harmonizome dataset DISEASES Text-mining Gene-Disease Association Evidence Scores
Set type: disease
Association: gene-disease associations from automated text-mining of biomedical literature
Measurement: association by text-mining

Genes (48):
- CALD1 (caldesmon 1)
- CD34 (CD34 molecule)
- F8 (coagulation factor VIII)
- SMTN (smoothelin)
- SYP (synaptophysin)
- ENO2 (enolase 2)
- TAC1 (tachykinin precursor 1)
- DES (desmin)
- SDHB (succinate dehydrogenase complex iron sulfur subunit B)
- HBA1 (hemoglobin subunit alpha 1)
- HBA2 (hemoglobin subunit alpha 2)
- PGLS (6-phosphogluconolactonase)
- APOD (apolipoprotein D)
- CHGA (chromogranin A)
- CASK (calcium/calmodulin dependent serine protein kinase)
- ANO1 (anoctamin 1)
- WIPF2 (WAS/WASL interacting protein family member 2)
- NF1 (neurofibromin 1)
- CLEC3A (C-type lectin domain family 3 member A)
- CLEC2B (C-type lectin domain family 2 member B)
- PNMT (phenylethanolamine N-methyltransferase)
- NEFH (neurofilament heavy chain)
- CLEC10A (C-type lectin domain containing 10A)
- CLDN5 (claudin 5)
- TP53 (tumor protein p53)
- CD68 (CD68 molecule)
- B3GAT1 (beta-1,3-glucuronyltransferase 1)
- MUC6 (mucin 6, oligomeric mucus/gel-forming (gene/pseudogene))
- GFAP (glial fibrillary acidic protein)
- MB (myoglobin)
- SDHD (succinate dehydrogenase complex subunit D)
- MYH11 (myosin heavy chain 11)
- CDKN1C (cyclin dependent kinase inhibitor 1C)
- VIM (vimentin)
- MAG (myelin associated glycoprotein)
- CTSK (cathepsin K)
- KRT14 (keratin 14)
- NCAM1 (neural cell adhesion molecule 1)
- KRT8 (keratin 8)
- MLANA (melan-A)
- MUC2 (mucin 2, oligomeric mucus/gel-forming)
- KRT5 (keratin 5)
- MUC5B (mucin 5B, oligomeric mucus/gel-forming)
- KRT20 (keratin 20)
- BCL2 (BCL2 apoptosis regulator)
- MUC1 (mucin 1, cell surface associated)
- KRT7 (keratin 7)
- DNTT (DNA nucleotidylexotransferase)

Gene list: hemangiopericytic tumor
